mmu-miR-3970
Mus musculus, DIANA-TarBase v9

Targets supported by HITS-CLIP (32):
- Ier3 (immediate early response 3)
- Rad54l2 (RAD54 like 2 (S. cerevisiae))
- Yeats2 (YEATS domain containing 2)
- Ncoa2 (nuclear receptor coactivator 2)
- Tnrc6c (trinucleotide repeat containing 6c)
- Tmsb10 (thymosin beta 10)
- H4c16 (H4 histone 16)
- Usp9x (ubiquitin specific peptidase 9, X chromosome)
- Usp42 (ubiquitin specific peptidase 42)
- Bbx (bobby sox HMG box containing)
- Socs1 (suppressor of cytokine signaling 1)
- Fmnl1 (formin-like 1)
- Mrtfb (myocardin related transcription factor B)
- B3gnt7 (UDP-GlcNAc:betaGal beta-1,3-N-acetylglucosaminyltransferase 7)
- Chac1 (ChaC, cation transport regulator 1)
- Npat (nuclear protein in the AT region)
- Chd7 (chromodomain helicase DNA binding protein 7)
- Otud4 (OTU domain containing 4)
- Iqgap1 (IQ motif containing GTPase activating protein 1)
- Bcl11b (B cell leukemia/lymphoma 11B)
- Ccz1 (CCZ1 vacuolar protein trafficking and biogenesis associated)
- Rfx7 (regulatory factor X, 7)
- Tafazzin (tafazzin, phospholipid-lysophospholipid transacylase)
- Purb (purine rich element binding protein B)
- Rpl37 (ribosomal protein L37)
- Ranbp2 (RAN binding protein 2)
- Trio (triple functional domain (PTPRF interacting))
- Atad2 (ATPase family, AAA domain containing 2)
- Epas1 (endothelial PAS domain protein 1)
- Ccdc47 (coiled-coil domain containing 47)
- Impa1 (inositol (myo)-1(or 4)-monophosphatase 1)
- Zfp512b (zinc finger protein 512B)
